Chromobacterium violaceum ATCC 12472: curated Gene Ontology annotations
Source: UniProt-GOA
Evidence codes: EXP inferred from experiment; IDA direct assay; IPI physical interaction; ISS sequence or structural similarity

extracellular region (cellular component, GO:0005576)
- copC (Arginine ADP-riboxanase CopC): located in, ISS

host cell cytoplasm (cellular component, GO:0030430)
- copC: located in, ISS

dephosphorylation (biological process, GO:0016311)
- CV_1693 (3',5'-nucleoside bisphosphate phosphatase): involved in, IDA PMID:24401123

glycerol metabolic process (biological process, GO:0006071)
- glpK (Glycerol kinase): involved in, ISS

symbiont-mediated perturbation of host programmed cell death (biological process, GO:0052040)
- copC: involved in, IDA PMID:35338844; involved in, IDA PMID:35446120

3',5'-nucleotide bisphosphate phosphatase activity (molecular function, GO:0097657)
- CV_1693: enables, IDA PMID:24401123

4-hydroxyproline epimerase activity (molecular function, GO:0047580)
- CV_2826 (4-hydroxyproline 2-epimerase): enables, EXP PMID:24980702

ADP-riboxanase-[protein] activity (molecular function, GO:0140740)
- copC: enables, IDA (has input UniProtKB:P42574) PMID:36423631; enables, IDA (has input UniProtKB:P55211; part of symbiont-mediated suppression of host programmed cell death) PMID:35446120; enables, IDA (has input UniProtKB:Q14790; part of symbiont-mediated suppression of host programmed cell death) PMID:35446120

acetoacetate decarboxylase activity (molecular function, GO:0047602)
- adc (Acetoacetate decarboxylase): enables, EXP PMID:19458715

adenosine deaminase activity (molecular function, GO:0004000)
- mtaD (5-methylthioadenosine/S-adenosylhomocysteine deaminase): enables, IDA PMID:23968233

calmodulin binding (molecular function, GO:0005516)
- copC: enables, IDA (part of symbiont-mediated perturbation of host programmed cell death; has input UniProtKB:P0DP23; directly positively regulates ADP-riboxanase-[protein] activity) PMID:35338844; enables, IDA (part of symbiont-mediated perturbation of host programmed cell death; has input UniProtKB:P0DP23; directly positively regulates ADP-riboxanase-[protein] activity) PMID:35446120; enables, IDA PMID:36423631

glycerol kinase activity (molecular function, GO:0004370)
- glpK: enables, ISS

identical protein binding (molecular function, GO:0042802)
- CV_2025 (Probable aminotransferase): enables, IPI with UniProtKB:Q7NWG4 PMID:22268978

manganese ion binding (molecular function, GO:0030145)
- CV_1693: enables, IDA PMID:24401123

phenylalanine 4-monooxygenase activity (molecular function, GO:0004505)
- phhA (Phenylalanine-4-hydroxylase): enables, IDA PMID:18817418

protein homodimerization activity (molecular function, GO:0042803)
- hemF (Oxygen-dependent coproporphyrinogen-III oxidase): enables, ISS
